Gene list: ATP-dependent DNA helicase activity (GO:0004003)
Species: Saccharomyces cerevisiae
Database: YeastEnrichr library GO Molecular Function 2018
Set type: genes annotated to a Gene Ontology molecular function

Genes (26):
ARP4 ARP5 ARP8 CHL1 DBP9 DNA2 HCS1 HMI1 HRQ1 INO80 MCM2 MCM3 MCM4 MCM5 MCM6 MCM7 PIF1 RAD3 RAD50 RRM3 RVB1 RVB2 SEN1 SGS1 SRS2
SSL2
